Limb Hypertonia
Homo sapiens, Harmonizome dataset DisGeNET Gene-Phenotype Associations

Link: https://www.disgenet.org/browser/0/1/0/C1838391
Set type: phenotype
Association: gene-phenotype associations curated from genetic association studies
Measurement: genetic association by data aggregation from genome-wide association and other genetic association studies

Genes (76):
- AARS1 (alanyl-tRNA synthetase 1)
- ACTL6B (actin like 6B)
- ADCY5 (adenylate cyclase 5)
- AFG2A (AAA ATPase AFG2A)
- ALG11 (ALG11 alpha-1,2-mannosyltransferase)
- AP3B2 (adaptor related protein complex 3 subunit beta 2)
- ARSI (arylsulfatase family member I)
- ARV1 (ARV1 fatty acid homeostasis modulator)
- ASXL1 (ASXL transcriptional regulator 1)
- ATP6V1A (ATPase H+ transporting V1 subunit A)
- BRPF1 (bromodomain and PHD finger containing 1)
- CACNA1A (calcium voltage-gated channel subunit alpha1 A)
- CACNA1B (calcium voltage-gated channel subunit alpha1 B)
- CLCNKB (chloride voltage-gated channel Kb)
- CLTC (clathrin heavy chain)
- CNKSR2 (connector enhancer of kinase suppressor of Ras 2)
- COG4 (component of oligomeric golgi complex 4)
- CYFIP2 (cytoplasmic FMR1 interacting protein 2)
- DDC (dopa decarboxylase)
- DHDDS (dehydrodolichyl diphosphate synthase subunit)
- DHPS (deoxyhypusine synthase)
- DNM1 (dynamin 1)
- DYNC1H1 (dynein cytoplasmic 1 heavy chain 1)
- EBP (EBP cholestenol delta-isomerase)
- EEF1A2 (eukaryotic translation elongation factor 1 alpha 2)
- EMC1 (ER membrane protein complex subunit 1)
- ERLIN2 (ER lipid raft associated 2)
- FGF12 (fibroblast growth factor 12)
- FRMD4A (FERM domain containing 4A)
- GABRB2 (gamma-aminobutyric acid type A receptor subunit beta2)
- GABRG2 (gamma-aminobutyric acid type A receptor subunit gamma2)
- GCH1 (GTP cyclohydrolase 1)
- GNB1 (G protein subunit beta 1)
- GRIN2D (glutamate ionotropic receptor NMDA type subunit 2D)
- HCN1 (hyperpolarization activated cyclic nucleotide gated potassium channel 1)
- KCNA2 (potassium voltage-gated channel subfamily A member 2)
- KCNB1 (potassium voltage-gated channel subfamily B member 1)
- KCNQ2 (potassium voltage-gated channel subfamily Q member 2)
- KIDINS220 (kinase D interacting substrate 220)
- KLHL7 (kelch like family member 7)
- NCAPD3 (non-SMC condensin II complex subunit D3)
- NDUFA9 (NADH:ubiquinone oxidoreductase subunit A9)
- NECAP1 (NECAP endocytosis associated 1)
- NTRK2 (neurotrophic receptor tyrosine kinase 2)
- NUS1 (NUS1 dehydrodolichyl diphosphate synthase subunit)
- PARS2 (prolyl-tRNA synthetase 2, mitochondrial)
- PCCA (propionyl-CoA carboxylase subunit alpha)
- PCCB (propionyl-CoA carboxylase subunit beta)
- PIGP (phosphatidylinositol glycan anchor biosynthesis class P)
- PLAA (phospholipase A2 activating protein)
- POLR3A (RNA polymerase III subunit A)
- PPP3CA (protein phosphatase 3 catalytic subunit alpha)
- PRPS1 (phosphoribosyl pyrophosphate synthetase 1)
- RHOBTB2 (Rho related BTB domain containing 2)
- SCN3A (sodium voltage-gated channel alpha subunit 3)
- SCN8A (sodium voltage-gated channel alpha subunit 8)
- SLC13A5 (solute carrier family 13 member 5)
- SLC1A2 (solute carrier family 1 member 2)
- SLC25A19 (solute carrier family 25 member 19)
- SLC30A9 (solute carrier family 30 member 9)
- SLC6A3 (solute carrier family 6 member 3)
- SPR (sepiapterin reductase)
- STXBP1 (syntaxin binding protein 1)
- SYNGAP1 (synaptic Ras GTPase activating protein 1)
- SYNJ1 (synaptojanin 1)
- SZT2 (SZT2 subunit of KICSTOR complex)
- TARS2 (threonyl-tRNA synthetase 2, mitochondrial)
- TBR1 (T-box brain transcription factor 1)
- TRAK1 (trafficking kinesin protein 1)
- TSEN2 (tRNA splicing endonuclease subunit 2)
- UBA5 (ubiquitin like modifier activating enzyme 5)
- USP8 (ubiquitin specific peptidase 8)
- WARS2 (tryptophanyl tRNA synthetase 2, mitochondrial)
- WDR48 (WD repeat domain 48)
- WWOX (WW domain containing oxidoreductase)
- YWHAG (tyrosine 3-monooxygenase/tryptophan 5-monooxygenase activation protein gamma)
